Organism: Schizosaccharomyces pombe
Source: PomBase single-locus phenotype annotations

Genes whose perturbation gives this phenotype (5):
- mrc1 (claspin): mrc1-M755A,F758A,L774A (amino_acid_mutation, Not assayed or wild type, Co-immunoprecipitation experiment) PMID:39094570; mrc1-M755A,F758A (amino_acid_mutation, Not assayed or wild type, Co-immunoprecipitation experiment) PMID:39094570; mrc1-L774A (amino_acid_mutation, Not assayed or wild type, Co-immunoprecipitation experiment) PMID:39094570; 1 more
- pol1 (DNA-directed DNA polymerase alpha catalytic subunit POL1): pol1-deltaalpha2 (partial_amino_acid_deletion, Not assayed or wild type, Co-immunoprecipitation experiment) PMID:39094570
- pcf1: pcf1-ED* (amino_acid_mutation, Not assayed or wild type, Other) PMID:38376141
- hht2: hht2-H113D (amino_acid_mutation, Knockdown, Chromatin immunoprecipitation experiment) PMID:31584934
- mcm2 (MCM DNA helicase complex subunit Mcm2): mcm2-2 (amino_acid_mutation, Not assayed or wild type, Co-immunoprecipitation experiment) PMID:38285941

Phenotype: decreased histone H4 binding
A molecular function phenotype in which occurrence of histone H4 binding by a gene product (usually a protein) in a mutant is decreased. The affected gene product may be encoded by the mutated gene, or by a different gene.
Identifier: FYPO:0007159
Synonyms: decreased protein-histone H4 interaction; reduced histone H4 binding
Parent terms: is a abnormal histone binding
